MPST (Homo sapiens): relations recorded in curated interaction databases

MPST interacts with ACO2 (BioGRID) [PMID 31536960]; ALDH4A1 (BioGRID) [PMID 31536960]; ANXA4 (BioGRID) [PMID 22939629]; BID (BioGRID) [PMID 31536960]; C1orf198 (BioGRID) [PMID 31536960]; CFTR (IntAct) [PMID 36012204]; CHM (IntAct) [PMID 19615732]; CLIC4 (BioGRID) [PMID 31536960]; CLPP (BioGRID) [PMID 31056398, 32628020]; CMPK1 (BioGRID) [PMID 31536960]; CRYZ (BioGRID) [PMID 31536960]; CTSB (BioGRID) [PMID 31536960]; CTSD (BioGRID) [PMID 31536960]; DDAH2 (BioGRID) [PMID 31536960]; DISC1 (IntAct/BioGRID) [PMID 29961565]; EIF2B1 (BioGRID) [PMID 26344197]; ENO1 (BioGRID) [PMID 31536960]; FAHD2A (BioGRID) [PMID 31536960]; FXN (BioGRID) [PMID 31536960]; GAMT (BioGRID) [PMID 35831314]; GATD3 (BioGRID) [PMID 31536960]; GLRX5 (BioGRID) [PMID 31536960]; GRHPR (BioGRID) [PMID 31536960]; GSTP1 (BioGRID) [PMID 31536960]; HINT1 (BioGRID) [PMID 31536960].
MPST interacts with HINT2 (BioGRID) [PMID 31536960]; HSCB (IntAct/BioGRID) [PMID 28380382]; HSPD1 (DIP) [PMID 7961947]; KIF14 (BioGRID) [PMID 31586073]; LACTB2 (BioGRID) [PMID 31536960]; LAP3 (BioGRID) [PMID 31536960]; LRRK2 (BioGRID) [PMID 31046837]; MAPT (IntAct) [PMID 26269332]; MTPN (BioGRID) [PMID 31536960]; NADK2 (BioGRID) [PMID 22939629]; NDUFV1 (BioGRID) [PMID 22939629]; NENF (BioGRID) [PMID 31536960]; NOS2 (BioGRID) [PMID 31536960]; PARK7 (BioGRID) [PMID 31536960]; PARP1 (BioGRID) [PMID 35013556]; PCNA (IntAct) [PMID 26030842]; PDP1 (BioGRID) [PMID 31536960]; PEDS1 (BioGRID) [PMID 22939629]; PGM2 (BioGRID) [PMID 35831314]; PMPCA (BioGRID) [PMID 31536960]; POLDIP2 (BioGRID) [PMID 31536960]; PPA2 (BioGRID) [PMID 31536960]; PRKN (BioGRID) [PMID 35987950]; RAB11FIP5 (BioGRID) [PMID 31536960]; RAE1 (BioGRID) [PMID 19615732].
MPST interacts with S100A16 (BioGRID) [PMID 22939629]; SEC22B (BioGRID) [PMID 22939629]; SEPTIN11 (BioGRID) [PMID 22939629]; SIRT5 (BioGRID) [PMID 35831314]; SPR (BioGRID) [PMID 31536960]; SRI (BioGRID) [PMID 31536960]; TAX1BP1 (BioGRID) [PMID 33545068]; TBCA (BioGRID) [PMID 31536960]; TFAP2A (IntAct) [PMID 24835590]; TIMM9 (BioGRID) [PMID 22939629]; TPI1 (BioGRID) [PMID 22939629]; TPP1 (BioGRID) [PMID 31536960]; TRIM67 (BioGRID) [PMID 36215168]; TXNDC12 (BioGRID) [PMID 31536960]; UBQLN2 (BioGRID) [PMID 33277362]; UPP1 (BioGRID) [PMID 22939629]; UQCRFS1 (BioGRID) [PMID 22939629]; VAPB (BioGRID) [PMID 22939629]; YKT6 (BioGRID) [PMID 22939629]; ZBED1 (IntAct/BioGRID) [PMID 32296183]; ZRANB1 (BioGRID) [PMID 35944360].